Cysteamine hydrochloride
Homo sapiens, DSigDB

Evidence: approved drug, ChEMBL activity

Targets (3):
- EHMT2 (euchromatic histone lysine methyltransferase 2): Potency 44668.4 nM
- MAPT (microtubule associated protein tau): Potency 15848.9 nM; Potency 10000.0 nM; Potency 12589.3 nM
- VDR (vitamin D receptor): Potency 79432.8 nM; Potency 22387.2 nM
